Set: spliceosomal tri-snrnp complex assembly
Species: Homo sapiens
Database: Harmonizome dataset GO Biological Process Annotations 2015
Description: The formation of a tri-snRNP complex containing U4 and U6 (or U4atac and U6atac) snRNAs and U5 snRNAs and associated proteins. This includes reannealing of U4 and U6 (or U4atac and U6atac) snRNAs released from previous rounds of splicing to reform the U4/U6 snRNP (or U4atac/U6atac snRNP) as well as the subsequent association of the U5 snRNP with the U4/U6 snRNP (or U4atac/U6atac snRNP) to form a tri-snRNP that is ready to reassemble into another spliceosome complex. (Gene Ontology, GO_0000244)
Link: http://amigo.geneontology.org/amigo/term/GO:0000244
Set type: biological process

Genes (11):
PRPF6, PRPF8, SART3, PRPF31, SRSF10, DDX20, USP4, PRPF19, CD2BP2, SRSF12, PRPF3
